Organism: Homo sapiens
Source: DrugCentral

Targets (4):
- GRK2 (G protein-coupled receptor kinase 2): pEC50 7.15; kinase
- L3MBTL1 (L3MBTL histone methyl-lysine binding protein 1): pIC50 7.01; unclassified
- PTPN11 (protein tyrosine phosphatase non-receptor type 11): pIC50 4.77; enzyme
- PTPN6 (protein tyrosine phosphatase non-receptor type 6): pIC50 4.68; enzyme

Compound: cefsulodin
